SLC2A4RG (SLC2A4 regulator)
Homo sapiens, ChEA3 tissue library, fibroblast

Content: genes co-expressed with the factor in samples of this tissue

Co-expressed genes (300):
ZNF865, MLLT1, CIZ1, SCAF1, SYDE1, GNB2, PRKACA, ARHGDIA, RPS6KA4, USF2, ERF, CENPB, ZDHHC8, NELFB, PRKCSH, FBRS, TSC22D4, BTBD2, PTMS, EHBP1L1, PPDPF, SORBS3, LMF2, CIC, MAP2K2,
SART1, GNA11, RAB11FIP3, CTDNEP1, MAP7D1, SF3A2, MYO1C, ZNF358, ATN1, GRK2, MINK1, U2AF2, ANAPC2, FZR1, PPP1R9B, ZNF598, CDC42EP1, PPP1R12C, AP2A1, UBXN6, CSNK1G2, GNAI2, GIPC1, CTDSP1, ACTN4,
RABL6, UBTF, TBC1D9B, NUCB1, RING1, TMEM240, SCRIB, PPP6R1, IRAK1, STX5, BAG6, MTA1, ARHGAP23, ARHGEF1, TRAF7, RAB35, CEP170B, RAB5C, INO80E, MGAT4B, TNRC18, CAVIN1, EML3, INF2, WDTC1,
FLII, KLF16, HNRNPUL2-BSCL2, SYMPK, CUEDC1, TBC1D10B, TLE5, OGFR, TFE3, FLNA, LRFN4, GRINA, SNRNP70, MED25, AP2A2, UPF1, WIZ, INTS1, RIN3, MAPKAPK2, CARM1, CAPN15, PLXNB2, SRC, SH3GLB2,
LZTS2, DRAP1, CTB-50L17.10, LASP1, CLSTN1, ZC3H7B, TMEM250, SLC38A10, INPPL1, MYO9B, NLGN2, PIEZO1, MBD3, NIBAN2, AKT1, HOMER3, RAVER1, GSK3A, DNM2, HNRNPUL1, DAPK3, PLEKHM2, MGRN1, ABCA2, APH1A,
SCYL1, SBNO2, REXO1, PACS1, UBALD1, ATXN2L, LZTR1, ZMIZ2, NCOR2, SF1, DNAJB2, CNOT3, TELO2, CTSZ, HDGF, SH2B1, DVL1, TAOK2, HGS, PCNX3, PRR12, PFKL, TMEM259, SLC66A2, CNOT12,
FKBP10, SKI, ZNF512B, RAB1B, RAI1, PRRC2A, DGKZ, PPP1R18, GANAB, RPL28, TYK2, SELENON, EVA1B, DLST, SLC4A2, EHD1, ZNF653, EMILIN1, PKN1, PIP5K1C, ATAD3A, SRRT, MAST2, HDAC7, PTPA,
EPN1, RBM42, ZNF787, VASN, NDOR1, SSBP4, FAM20C, LRRC45, RPTOR, KHSRP, BCAR1, CLIP2, PNPLA6, CASKIN2, RIC8A, EXOC7, RXRB, SDF4, CEP131, RARA, SENP3, NFIX, RFNG, TRIP6, AKT1S1,
ABL1, ZNF205, ADAM15, CLASRP, MRC2, KIF7, CDC42BPB, USP5, CHD3, ATXN7L3, NUMA1, ZNF777, OSBPL5, TLN1, ZFAND3, MLLT6, PLEC, RRBP1, LLGL1, ARFGAP1, ZYX, P3H3, ADCY3, LOXL1, MYH9,
FSCN1, TRIP10, EVI5L, H1-10, RXRA, G6PD, CD81, CORO1B, MAZ, NDST1, BAHCC1, EMD, BCL9L, CACTIN, STK11, CHMP4B, P4HB, LAMP1, KANK2, RNPEPL1, SUN2, TNFSF12, COL6A2, MEPCE, VAV2,
CDC37, TEKTIP1, GTPBP6, POFUT2, XAB2, KMT2B, NUMBL, CLUH, GPC1, RAPGEF1, DVL2, TAB1, HDAC10, MOGS, PLCB3, SAMD1, MAN2B1, MED16, TGFB1, SH3GL1, MAPK3, B4GALT2, ERGIC1, NOP53, CANT1,
TESK1, KIFC3, ADGRA2, CLPTM1, PLXND1, MPRIP, TNK2, H2AX, TBKBP1, KCTD17, PTOV1, XPO6, EHD2, TNS2, MGAT1, KIF1C, GDI1, SZRD1, ZNF628, FKBP8, AKT2, CCAR2, GAS2L1, CD151, MBOAT7
